Organism: Homo sapiens
Source: Probes & Drugs

Targets (6):
- ABAT (4-aminobutyrate aminotransferase): inhibitor; covalent; biochemical pActivity 4.39; drug target
- BLM (BLM RecQ like helicase): biochemical pActivity 4.25
- SLC32A1 (solute carrier family 32 member 1): inhibitor
- SLC6A2 (solute carrier family 6 member 2): biochemical pActivity 4.66
- SLC6A3 (solute carrier family 6 member 3): biochemical pActivity 4.71
- SLC6A4 (solute carrier family 6 member 4): biochemical pActivity 4.91

Compound: VIGABATRIN
